NCI-H2347
Homo sapiens, Harmonizome dataset Klijn et al., Nat. Biotechnol., 2015 Cell Line Gene Mutation Profiles

Set type: cell line
Association: gene-cell line associations by mutation of gene in cell line
Measurement: single nucleotide polymorphism by microarray

Genes (284):
ABCA1 ACAD8 ACE ACLY ACTR3B ADCK1 ADGRF1 ADIPOR2 AIFM1 AIFM3 AKAP9 ALG11 ALMS1 AMBRA1 AMFR AMOTL1 ANKMY2 ANKRD13D ANKRD17 ANKRD40 ANO9 ARAP1 ARID1B ARRB2 ASAP1
ASPM ASXL2 ATP6V1C1 B2M B3GNT3 BCAR1 BCL2L15 BCORL1 BDP1 BHMT BICRAL BLTP3B BRCA1 BRD2 BRPF3 CACNA2D1 CAMLG CARD11 CASP2 CBY1 CCDC15 CCT3 CDC123 CDC25C CDC42EP4
CDK5R1 CDK8 CEP78 CFAP157 CHD8 CHST7 CLASP2 CLIP1 CNTLN COG5 COLEC10 COQ8B CSTPP1 CUX1 CXXC1 DDAH1 DDI2 DDX3X DDX60L DENND6A DGCR2 DIAPH3 DLG5 DPH2 DPY19L3
DUSP9 DYM DYSF DZIP3 EIF3K ELAC2 EP300 F7 FAM114A1 FAM171A1 FAM193A FAM20C FASTKD4 FAT4 FDX1 FGD3 FHOD3 FIG4 FLNC FNIP2 FRYL FUCA1 GAREM1 GDAP1 GEM
GLS GPANK1 GPC2 GPR137B GPRIN1 GYS1 GZF1 HAX1 HDAC3 HES6 HNRNPH1 HOXB5 HOXB7 HSPA4L ICE1 IFI16 IFT74 INAVA INTS5 ITGA1 ITGA2 IWS1 JCAD KDM2B KDM4B
KHDC4 KIAA0232 KIAA1549 KIF17 KLHL21 KLHL25 KRAS KRT75 LAMB3 LBR LEMD3 LIPE LPCAT3 LPIN3 LPXN LRIG3 LTBP4 MAML1 MANBAL MANEAL MAP3K3 MAP4K4 MAPDA MCM6 MED16
MFAP3 MFN1 MFSD11 MGA MIOS MROH1 MROH6 MRPL14 MRPS34 MTA1 MTCL2 MTR MUC16 MXD4 MYH9 MYO10 MYO18A MYO19 NALCN NCDN NDOR1 NELFE NES NEXN NF1
NLE1 NOTCH3 NOXA1 NPLOC4 NRAS NSD1 OGFRL1 PANK4 PAPOLB PCDH7 PGAM5 PGBD5 PI4K2B PKP4 PLCD1 PLD2 PLOD3 PLSCR1 PMS1 PNPT1 PPARGC1B PPP1R12A PPP1R3G PPP3CB PTCD2
PTPN1 PUM1 RAB11FIP1 RAD54B RBM27 RGL2 RIN1 RNF223 RPRD2 RTL10 SACK1D SAE1 SAMD4B SCAMP1 SCN5A SEMA3A SERTAD3 SERTAD4 SFI1 SH3PXD2A SHROOM3 SLC22A5 SLC29A1 SLC35C1 SLC39A10
SLC39A8 SLC45A1 SLC9B2 SLCO2A1 SNAP47 SNRPD3 SP3 SPRED2 SRSF11 SS18 STAM STOM STS SUGP1 TAF6 TBC1D10A TET3 TICAM2 TLE2 TMED7-TICAM2 TMEM79 TMX3 TNFAIP2 TNRC6B TNS2
TOE1 TONSL TOPORS TPRN TRAF5 TRIM54 TRIO TRIR TSC1 TYMP U2AF2 USO1 USP13 USP15 USP54 VIPAS39 VIRMA WIPI1 YARS1 YJU2B ZDHHC23 ZFC3H1 ZGRF1 ZNF16 ZNF184
ZNF227 ZNF292 ZNF33A ZNF341 ZNF398 ZNF573 ZNF596 ZNF607 ZNF862
